# base conversion or substitution editing

Organism: Homo sapiens
Source: Gene Ontology annotations
Aspect: biological process
Evidence codes: IDA direct assay; TAS traceable author statement

Any base modification or substitution events that result in alterations in the coding potential or structural properties of RNAs as a result of changes in the base-pairing properties of the modified ribonucleoside(s).

Genes annotated directly (4):
- ADAR (adenosine deaminase RNA specific): acts upstream of or within, IDA PMID:9020165
- ADARB1 (adenosine deaminase RNA specific B1): involved in, IDA PMID:32220291; IDA PMID:9149227
- APOBEC3F (apolipoprotein B mRNA editing enzyme catalytic subunit 3F): involved in, IDA PMID:17121840
- APOBEC3G (apolipoprotein B mRNA editing enzyme catalytic subunit 3G): involved in, TAS PMID:17121840

Further genes annotated to more specific terms (15):
- APOBEC3B (apolipoprotein B mRNA editing enzyme catalytic subunit 3B)
- APOBEC3H (apolipoprotein B mRNA editing enzyme catalytic subunit 3H)
- APOBEC3A (apolipoprotein B mRNA editing enzyme catalytic subunit 3A)
- ADAT3 (adenosine deaminase tRNA specific 3)
- ADARB2 (adenosine deaminase RNA specific B2 (inactive))
- APOBEC3D (apolipoprotein B mRNA editing enzyme catalytic subunit 3D)
- RBM47 (RNA binding motif protein 47)
- APOBEC3C (apolipoprotein B mRNA editing enzyme catalytic subunit 3C)
- ADAD1 (adenosine deaminase domain containing 1)
- ADAD2 (adenosine deaminase domain containing 2)
- ADAT2 (adenosine deaminase tRNA specific 2)
- AICDA (activation induced cytidine deaminase)
- APOBEC2 (apolipoprotein B mRNA editing enzyme catalytic subunit 2)
- A1CF (APOBEC1 complementation factor)
- APOBEC1 (apolipoprotein B mRNA editing enzyme catalytic subunit 1)

Identifier: GO:0016553
Synonyms: base conversion/substitution editing
Parent terms: is a RNA modification
Child terms with annotated genes: adenosine to inosine editing (7); cytidine to uridine editing (12)
